Gene list: 5'-3' DNA helicase activity (GO:0043139)
Species: Caenorhabditis elegans
Database: WormEnrichr library Coexpression Predicted GO Molecular Function 2018
Set type: genes predicted for the term from their co-expression with genes already linked to it

Genes (173):
daf-2, ego-1, pod-1, Y48B6A.10, Y57A10A.31, gpa-16, gld-4, nprt-1, apc-1, nfi-1, cdc-25.2, dhhc-8, atl-1, emb-4, him-6, zeel-1, drp-1, xpc-1, spd-2, npp-14, ssl-1, icp-1, glo-2, ama-1, wrn-1,
sin-3, sinh-1, sftb-1, msh-6, gly-14, chl-1, hat-1, Y48C3A.20, tbb-1, orc-1, vps-15, klp-19, tbck-1, npp-16, clk-2, sdc-3, npp-9, parp-1, sep-1, glp-1, tim-1, div-1, phkb-1, cye-1, cul-3,
tbc-9, met-2, npp-7, rha-1, F30F8.10, zyg-12, depd-5, rtel-1, rga-4, parg-1, mut-7, his-48, cept-2, dog-1, ythc-2, taf-2, klp-18, cmtr-1, T16G12.6, plk-1, scc-1, rpn-1, eor-1, smgl-2, ubr-4,
tbcd-1, tat-3, dhc-1, cdk-2, par-3, nhl-2, rme-2, pigw-1, hmp-2, ani-1, par-4, mys-2, F23H11.2, rga-3, hira-1, Y92H12BM.1, chs-1, him-1, zfr-1, set-16, tcer-1, znfx-1, toe-1, wago-1, rcor-1,
wee-1.3, kin-4, athp-2, psme-4, mrp-7, tlk-1, xpb-1, egg-4, gcn-2, mod-5, dcr-1, rgr-1, snrp-200, zyg-8, R06F6.8, npp-10, K12D12.5, taf-6.2, imb-3, mre-11, arid-1, mdt-17, pigo-1, uba-2, taf-1,
egl-45, bmk-1, xpf-1, luc-7L3, lag-2, apc-17, such-1, thum-1, vab-1, pold-1, eel-1, hex-3, rpoa-1, phf-10, rpb-2, mep-1, lem-4, msh-2, atm-1, pifk-1A, pik-1, unc-71, mrp-4, msh-5, prp-8,
srgp-1, cpsf-1, ced-3, rpn-2, trr-1, scc-3, let-363, pab-1, lex-1, polq-1, ubr-1, alkb-8, cyk-4, polh-1, rrf-3, teg-4, pole-1, nmy-2, cku-70, zyg-9, prg-1, cua-1, cyh-1
